NSL1
Homo sapiens, miEAA, miRTarBase mature

microRNAs (17):
hsa-miR-181b-3p hsa-miR-181b-2-3p hsa-miR-4434 hsa-miR-4531 hsa-miR-146b-5p hsa-miR-653-3p hsa-miR-410-3p hsa-miR-7153-5p hsa-miR-26b-5p hsa-miR-5583-5p hsa-miR-4516 hsa-miR-146a-5p hsa-miR-4420 hsa-miR-421 hsa-miR-4735-5p hsa-miR-5703 hsa-miR-3129-3p
